Set: PMC2680672__F2
Species: Homo sapiens
Database: Harmonizome dataset PFOCR Pathway Figure Associations 2023
Description: Regulation mechanisms for Itch-mediated Th2 differentiation.TCR triggering plus CD28-mediated costimulation results in the activation of MEKK1-JNK signaling pathway, which induces the serine/threonine phosphorylation of Itch (Pathway Figure Optical Character Recognition, )
Study: PMC2680672
Link: https://pfocr.wikipathways.org/figures/PMC2680672__F2.html
Set type: pathway

Genes (7):
- ITCH (itchy E3 ubiquitin protein ligase)
- CD28 (CD28 molecule)
- JUNB (JunB proto-oncogene, AP-1 transcription factor subunit)
- CD4 (CD4 molecule)
- NDFIP1 (Nedd4 family interacting protein 1)
- C2 (complement C2)
- FYN (FYN proto-oncogene, Src family tyrosine kinase)
